Organism: Homo sapiens
Source: Enrichr library DisGeNET
Set type: genes associated with a disease
Resource: https://www.disgenet.org

Genes (17):
CAV1, SMAD2, CPP, STC1, FLII, CCN2, RAD54L, KCNA3, SMAD7, ATP7B, MIB1, ADM, TP53, SMAD3, TGFBR2, MIP, SMARCB1

Gene list: Choroid Plexus Carcinoma
